GO term: ligand-gated calcium channel activity
Species: Macaca mulatta
Database: Gene Ontology annotations
Description: Enables the transmembrane transfer of a calcium ions by a channel that opens when a specific ligand has been bound by the channel complex or one of its constituent parts.
Identifier: GO:0099604
Parent terms: is a calcium channel activity; is a ligand-gated monoatomic cation channel activity
Child terms with annotated genes: intracellularly gated calcium channel activity (15); glutamate-gated calcium ion channel activity (6)
Aspect: molecular function
Evidence codes: IBA biological aspect of ancestor; IEA electronic annotation

Genes annotated directly (5):
- MCOLN1 (mucolipin TRP cation channel 1): enables, IEA
- P2RX1 (purinergic receptor P2X 1): enables, IEA
- P2RX4 (purinergic receptor P2X 4): enables, IEA
- TRPM2 (transient receptor potential cation channel subfamily M member 2): enables, IBA; IEA
- TRPM8 (transient receptor potential cation channel subfamily M member 8): enables, IBA

Further genes annotated to more specific terms (19):
BNIP1, GRIK2, GRIK3, GRIN1, GRIN2A, GRIN2B, GRIN2D, ITPR1, ITPR2, ITPR3, MCOLN2, MCOLN3, PKD2, RYR1, RYR2, RYR3, TPCN1, TPCN2, TRPA1
